Structure: ventral ganglion (post)
Species: Caenorhabditis elegans
Database: Alliance of Genome Resources curated wild-type expression
Description: ventral ganglion, posterior part.
Identifier: WBbt:0005264
Parent terms: is a ventral ganglion
Child terms with annotated genes: AVKR (53); AVKL (52); AIYR (125); AIYL (126); AIMR (62); AIML (62); RIS (54)

Genes expressed here (1):
- let-70 (Ubiquitin-conjugating enzyme E2 2): (Nematoda Life Stage, immunohistochemistry) PMID:8670823; (Nematoda Life Stage, in situ reporter) PMID:8670823

Further genes annotated to more specific terms (208):
abi-1 acr-14 acr-5 aex-2 aho-3 alr-1 aptf-1 atg-2 atg-9 B0207.7 bas-1 bus-18 C10C6.7 C15C8.4 C16B8.4 C32B5.6 cam-1 cat-1 cat-4 cdc-42 ceh-10 ceh-100 ceh-14 ceh-18 ceh-21
ceh-23 ceh-30 ceh-38 ceh-39 ceh-41 ceh-44 ceh-48 ceh-58 ceh-74 ceh-82 ceh-88 ceh-89 cfz-2 cho-1 chts-1 ckr-1 ckr-2 cnb-1 coel-1 coq-8 daf-16 dbl-1 del-4 des-2 dkf-2
dmsr-1 dop-1 dop-2 dop-5 dop-6 drn-1 eat-4 efn-2 exc-7 F16C3.1 F54E4.4 fax-1 flp-1 flp-10 flp-11 flp-12 flp-18 flp-22 frpr-18 frpr-3 gar-2 gcy-1 gcy-18 gcy-29 glc-3
glc-4 glr-1 glr-4 glr-5 grk-2 hen-1 hlh-15 hlh-16 hst-3.1 ins-1 ins-10 ins-27 inx-1 inx-12 inx-18 inx-19 inx-2 inx-6 inx-7 inx-8 inx-9 irx-1 jnk-1 kal-1 kin-29
lat-1 ldb-1 let-60 lgc-27 lgc-35 lgc-38 lgc-46 lgc-53 lgc-56 lim-6 lim-7 lin-11 lin-14 lin-29 lin-39 lin-41 mbr-1 mgl-1 mgl-2 mig-10 mig-32 mir-234 mls-2 mod-1 mod-5
ncs-1 ncx-1 ngn-1 nhr-67 nhx-1 nlg-1 nlp-15 nlp-49 nlp-58 nlr-1 nmr-1 nmur-1 npr-10 npr-11 npr-14 npr-35 nssp-64 nsy-7 ntc-1 ocr-2 octr-1 pbo-5 pdf-1 pdf-2 pes-7
pkc-1 pll-1 poml-1 R10H10.4 ser-2 ser-4 siah-1 skn-1 snb-1 snet-1 snf-11 sng-1 sox-2 spat-3 sra-11 srab-20 srab-3 srd-32 srg-14 srg-32 srg-58 sri-1 sri-12 sri-36 srj-54
srx-14 srxa-14 str-102 syg-1 T19C4.5 tax-6 tex-2 top-1 tph-1 tpst-1 trx-2 ttx-3 twk-40 txt-19 tyra-3 unc-17 unc-25 unc-42 unc-46 unc-47 unc-7 unc-80 unc-86 unc-9 vab-2
vab-8 wrk-1 Y40C5A.4 zag-1 zfh-2 zig-3 zig-5 ZK757.1
